GO term: ADP-specific glucokinase activity
Species: Homo sapiens
Database: Gene Ontology annotations
Description: Catalysis of the reaction: ADP + D-glucose = AMP + D-glucose 6-phosphate.
Identifier: GO:0043843
Parent terms: is a kinase activity; is a phosphotransferase activity, alcohol group as acceptor
Aspect: molecular function
Evidence codes: EXP inferred from experiment; IBA biological aspect of ancestor; IDA direct assay; IEA electronic annotation

Genes annotated directly (1):
- ADPGK (ADP dependent glucokinase): enables, EXP PMID:23168256; IDA PMID:26555263; IEA; IBA
